microRNA: mmu-miR-3474
Species: Mus musculus
Database: DIANA-TarBase v9

Targets supported by HITS-CLIP (8):
Cbfb, Khnyn, Lpin1, Macir, Plk3, Ppfia1, Rpl22, Setd5
